# Neoplasm of the urethra

Organism: Homo sapiens
Source: Human Phenotype Ontology gene annotations

The presence of a neoplasm of the urethra.

Genes with this phenotype in their diseases (1):
- FERMT1 (FERM domain containing kindlin 1): Kindler epidermolysis bullosa (ORPHA:2908, occasional)

Identifier: HP:0100517
Parent terms: is a Abnormality of the urethra; is a Urinary tract neoplasm
